GO term: Ku70:Ku80 complex
Species: Schizosaccharomyces pombe
Database: Gene Ontology annotations
Description: Heterodimeric protein complex composed of a 70 kDa and a 80 kDa subunit, binds DNA through a channel formed by the heterodimer. Functions in DNA double stranded break repair, chromosome maintenance, transcription regulation, V(D)J recombination, and activation of DNA-PK.
Identifier: GO:0043564
Synonyms: Ku70:Ku80 heterodimer
Parent terms: is a nuclear protein-containing complex
Aspect: cellular component
Evidence codes: IBA biological aspect of ancestor; IEA electronic annotation

Genes annotated directly (2):
- pku70 (Ku domain protein Pku70): part of, IEA; IBA
- pku80 (Ku domain protein Pku80): part of, IEA; IBA
